# ERMP1

Organism: Homo sapiens
Source: miEAA, miRTarBase mature

microRNAs (16):
- hsa-miR-4720-3p
- hsa-miR-4804-3p
- hsa-miR-125a-5p
- hsa-miR-892a
- hsa-miR-218-5p
- hsa-miR-192-5p
- hsa-miR-4318
- hsa-miR-4693-5p
- hsa-miR-335-5p
- hsa-miR-429
- hsa-miR-155-5p
- hsa-miR-200b-3p
- hsa-miR-200c-3p
- hsa-miR-223-5p
- hsa-miR-215-5p
- hsa-miR-4797-5p
